ZNF282 (zinc finger protein 282)
Homo sapiens, ChEA3, GTEx co-expression library

Content: the 300 genes whose expression follows the factor's most closely across GTEx samples

Co-expressed genes (300):
ZNF524, SPSB3, TPRA1, ZNF581, C14orf93, ZNF408, INTS15, HDGFL3, CCDC22, HDAC3, INTS5, MAP2K7, TFAP4, RPS6KB2, BORCS6, CCDC174, BICRA, C6orf47, AFG2B, APBA3, SCYL3, MARK2, ZNF7, ASB16-AS1, NFYC,
ZNF317, PUSL1, RAB3D, ADAT3, TIGD5, AXIN1, NFKBIL1, MED16, ZSCAN25, ZXDC, GPATCH1, NME6, FBXL8, NSUN5, SYTL1, ZNF526, NR2C2AP, N4BP1, TEPSIN, ABT1, ARFGAP2, E4F1, RNF31, UBOX5, DNAL1,
C2orf68, DRG2, ZBTB7B, SSH3, IMPA2, FBXO46, DNAJB12, TEN1, HABP4, BRMS1, ZDHHC12, PCIF1, ZNF212, ISY1, TRADD, TMEM187, DNAJC17, NUBP2, ZNF787, MORF4L1, COX19, CTU1, RNPEPL1, RAB1B, PRCC,
SMUG1, LTO1, RUFY1, LRRC34, PRICKLE3, TRAF7, CCDC88A, ZNF786, CHTF8, ZSCAN22, GID8, TMEM115, TIRAP, RNF135, RPL18A, POLG, ARAF, ZBTB45, SP1, GPATCH3, KDM4B, ZNF341, ZNF687, RPS5, YJU2,
CCDC92, RAB35, WDR83OS, FKBPL, NOA1, MRFAP1, PARP16, MAML1, PRR14, CFAP36, GTF3C2, ZNF598, RAB28, GPN2, MAML3, BLOC1S3, PLP2, EFNA4, SART1, KHNYN, SIRT7, ARMC7, LINS1, STX5, CALM2,
WDR55, FLAD1, VMAC, ZNF398, CASC2, TRABD, CCDC97, DNAJC18, EIF1AD, AP2B1, MAGEH1, DHX8, RCN2, SMARCD2, APEX2, ZNF324B, CCDC12, RFXANK, ALG6, SH3BP5L, WRAP73, AP5Z1, USP3, ZNF865, CCDC137,
NOP53, ALG12, CTDSP1, ZNF3, PIH1D1, SPRED1, GTPBP3, TRMT44, ABI2, ZBTB3, NLRX1, ZNF16, CHMP6, VPS37C, USP21, GET1, ZNF561, PGLS, GEMIN7, ZNF564, RCE1, PTCD1, VPS25, VPS51, RAP2A,
CACTIN, DPY19L1, ZNF586, ZNF316, SH2D3A, TMEM102, PMF1, DCLRE1C, MXD3, APRT, PIGC, GMEB1, ZNF777, GOLM2, SEPTIN7, FAM110A, PPP2CB, HPS6, NT5C, LTB4R, SERINC1, IQCK, PJA1, TOP3B, ZNF335,
NVL, TIMM29, METTL25B, RAD9A, THOC6, DDX23, STX10, ZNF350, RPL18, SLC10A3, CYB561D1, TREX1, PNMA1, KIFAP3, NCAM2, ACSF3, PALM2AKAP2, CAPN1, RNF11, MYCBP, TSPO, RAMAC, INTS4, LYPLA2, STARD3NL,
POLR2K, POLM, YDJC, EXOC5, SERP2, LRRC57, CXXC1, MGME1, HAUS4, RETREG3, EIF4EBP3, ANKZF1, ITFG1, GRHL2, PQBP1, AKAP11, LRRCC1, C18orf32, PYCARD, NORAD, MTHFSD, GNA12, RNF167, BCKDK, RPS15,
OSBPL2, ALKBH1, OTUD6B-AS1, ASCL2, RPL29, PHB2, GTF3C5, AP3M2, TRIT1, SPECC1, CCDC71, MVB12A, ZNF276, PEA15, NME5, MED18, RPUSD1, RAB24, MPZL3, PPP2R2B, KDM5C, NBEAL2, JMJD7, LNP1, ZC3H4,
EIF3D, EID1, DDX49, MOCS2, HSPA13, LINC00882, INKA1, MAP9, RABEP2, MCM9, SCRG1, VMA12, TRNAU1AP, FSAF1, PTK2, TSNARE1, CASZ1, ZFYVE26, LRP10, SCOC, RIPK1, FAM184A, KDF1, YWHAE, CD99P1
